# regulation of protein localization by the Cvt pathway

Organism: Saccharomyces cerevisiae S288C
Source: Gene Ontology annotations
Aspect: biological process
Evidence codes: IMP mutant phenotype

Any process that modulates the frequency, rate or extent of protein localization by the Cvt pathway.

Genes annotated directly (1):
- HRR25 (serine/threonine protein kinase HRR25): involved in, IMP PMID:24968893; IMP PMID:25287303

Identifier: GO:2001159
Synonyms: regulation of cytoplasm to vacuole targeting; regulation of cytoplasm-to-vacuole targeting
Parent terms: is a regulation of intracellular protein transport; is a regulation of vacuolar transport; is a regulation of protein targeting
Regulates: regulates cytoplasm to vacuole targeting by the Cvt pathway
